# generation of catalytic spliceosome for second transesterification step

Organism: Schizosaccharomyces pombe
Source: Gene Ontology annotations
Aspect: biological process
Evidence codes: IBA biological aspect of ancestor; IEA electronic annotation; ISO sequence orthology

Conformational rearrangement of the spliceosomal complex containing the RNA products from the 1st step of splicing to form the catalytic site for the second step of splicing.

Genes annotated directly (4):
- cwf12 (protein Cwf12): involved in, IEA; IBA
- prp16 (ATP-dependent RNA helicase Prp16): involved in, ISO
- prp18 (U5 snRNP-associated protein Prp18): involved in, IBA
- slu7 (splicing factor Slu7): involved in, ISO

Identifier: GO:0000350
Synonyms: formation of catalytic spliceosome for second transesterification step
Parent terms: is a protein-RNA complex assembly; part of spliceosomal conformational changes to generate catalytic conformation
